# TG(22:2(13Z,16Z)/24:0/18:4(6Z,9Z,12Z,15Z))

Organism: Homo sapiens
Source: Harmonizome dataset HMDB Metabolites of Enzymes
Set type: metabolite
Association: protein-metabolite associations by manual literature curation
Measurement: association by literature curation

Genes (34):
APOA1, APOA4, APOA5, APOB, APOC3, APOE, CD36, CEL, CES1, CETP, CPT1A, CPT1B, CPT2, DGAT1, DGAT2, LIPA, LIPC, LIPE, LIPF, LIPG, LPL, MGLL, MOGAT1, MOGAT2, MOGAT3,
MTTP, P4HB, PLB1, PNLIP, PNLIPRP1, PNLIPRP2, PNPLA3, PNPLA4, SLC27A1

Link: http://www.hmdb.ca/metabolites/HMDB54405
